Relations of Homo sapiens ZNF671 in curated interaction databases, through Pathway Commons

ZNF671 interacts with DDX39A (BioGRID) [PMID 32393512]; MAPK6 (IntAct/BioGRID) [PMID 21900206]; SIAH1 (BioGRID) [PMID 25416956].